Organism: Homo sapiens
Source: miEAA, NPInter mature

microRNAs (42):
- hsa-miR-100-5p
- hsa-miR-105-3p
- hsa-miR-1208
- hsa-miR-1283
- hsa-miR-1303
- hsa-miR-1324
- hsa-miR-133a-3p
- hsa-miR-133b
- hsa-miR-1468-5p
- hsa-miR-182-3p
- hsa-miR-1972
- hsa-miR-199b-3p
- hsa-miR-21-3p
- hsa-miR-2115-3p
- hsa-miR-3155a
- hsa-miR-324-3p
- hsa-miR-325
- hsa-miR-328-3p
- hsa-miR-365a-3p
- hsa-miR-4263
- hsa-miR-4291
- hsa-miR-432-3p
- hsa-miR-4328
- hsa-miR-449b-3p
- hsa-miR-452-3p
- hsa-miR-484
- hsa-miR-498-5p
- hsa-miR-545-3p
- hsa-miR-548a-3p
- hsa-miR-548e-3p
- hsa-miR-548f-3p
- hsa-miR-548g-3p
- hsa-miR-580-3p
- hsa-miR-590-3p
- hsa-miR-621
- hsa-miR-646
- hsa-miR-654-3p
- hsa-miR-662
- hsa-miR-7-1-3p
- hsa-miR-7-2-3p
- hsa-miR-744-3p
- hsa-miR-885-3p

microRNA set: PIKFYVE
